Organism: Homo sapiens
Source: miEAA, miRPathDB GO Biological process mature

microRNAs (8):
- hsa-miR-193b-3p
- hsa-miR-222-3p
- hsa-miR-29a-3p
- hsa-miR-30a-5p
- hsa-miR-31-3p
- hsa-miR-34a-5p
- hsa-miR-484
- hsa-miR-615-3p

microRNA set: nucleic acid phosphodiester bond hydrolysis
